Organism: Homo sapiens
Source: Harmonizome dataset Pathway Commons Protein-Protein Interactions
Set type: interacting protein
Association: protein-protein associations from low-throughput or high-throughput protein-protein interaction data
Measurement: association by data aggregation

Genes (519):
ABR, ACAP2, ACOT11, ACTN4, ADAM10, ADRM1, AGK, AHNAK, AIDA, AKT1S1, ANKRD11, ANXA1, ANXA11, ANXA2, ANXA3, ANXA4, ANXA5, ANXA6, ANXA7, ANXA9, AP1G1, AP1M2, AP2A1, AP2B1, AP3D1,
ARAP1, ARCN1, ARF1, ARF4, ARHGAP35, ARHGAP8, ARHGEF10L, ARL1, ARL2, ARL6IP1, ARL8A, ASAH1, ASPH, ASPSCR1, ATG3, ATG4A, ATG4B, ATG5, ATG7, ATM, ATP6V0C, ATP6V0D1, ATP6V1A, ATP6V1B2, ATP6V1C1,
ATP6V1C2, ATP6V1D, ATP6V1E1, ATP6V1G1, ATP6V1H, BAZ1A, BAZ1B, BCAP29, BCAP31, BCCIP, BET1, BIN1, BLOC1S5, BLOC1S6, CAB39, CACYBP, CADPS2, CALR, CALU, CANX, CASK, CCDC50, CCND1, CDC42, CDC42BPB,
CDC5L, CDIPT, CDK1, CDK4, CDK5, CENPV, CFL1, CHD3, CHD4, CHMP1A, CHMP1B, CHMP2A, CHMP5, CHP1, CISD2, CKAP5, CLINT1, CLTA, CLTC, CNN2, CNPY3, COG3, COG4, COMMD3, COPB1,
COPB2, COPE, COPG1, COPZ1, CPNE1, CPNE3, CSNK1A1, CSNK2A2, CTNNB1, CTNND1, DCTN2, DCTN3, DGKK, DGKQ, DIAPH1, DIDO1, DMXL2, DNM2, DNMBP, DOCK1, DOCK5, DOCK6, DST, DUSP3, DYNC1H1,
DYNC1I2, DYNC1LI2, ECSIT, EHD1, EHD4, EIF2B1, EIF2B2, EIF2B3, EIF2B4, EIF2B5, EIF2D, ELMO3, EPB41L2, EPHA2, EPS8, EPS8L2, EPS8L3, ERGIC1, ERGIC3, ERLIN1, ERLIN2, EXOC1, EXOC2, EXOC3, EXOC4,
EXOC5, EXOC6, EXOC7, EXOC8, FEZ1, FEZ2, FGD4, FLNB, FLOT1, FNBP1L, FOXK1, FRMPD3, FUNDC1, FYCO1, GAA, GABPA, GBF1, GDI1, GDI2, GIGYF2, GLYR1, GNA11, GNAI1, GNAI2, GNAI3,
GNAS, GNB1, GNE, GOLIM4, GOLPH3, GOPC, GOSR1, GOSR2, GPRC5A, GRB2, GRIPAP1, GSK3B, GSTK1, HACD3, HADHA, HADHB, HCFC1, HGS, HLA-C, HOOK1, HSPA1B, HTT, ILKAP, IPCEF1, IQGAP1,
IQGAP2, IQGAP3, IST1, JAK1, KEAP1, KIF1A, KIF20B, KIF2A, KIF4A, KIF5B, KIFC1, KLC1, KLC2, KLC4, LAMP1, LGMN, LGR5, LIN7C, LLGL1, LMAN1, LMO7, LRCH4, LRP10, MAD2L1, MAGEA6,
MAP1A, MAP1B, MAP1LC3A, MAP1S, MAP2K3, MAP2K4, MAPK1, MAPK14, MAPK3, MAPK7, MAPK8, MAPK8IP3, MAPKAPK3, MAPRE1, MARK2, MCM2, MOSPD2, MTOR, MVP, MYH9, MYO7B, MYOF, NAPG, NCAPG, NCOA7,
NEDD4, NEK9, NIBAN2, NIPSNAP1, NIPSNAP2, NRAS, NRBP1, NSF, NSMAF, NSMCE3, NUDC, NUP50, OSBP, OSBPL10, PAXIP1, PDCD4, PDCD6, PDCD6IP, PDS5A, PDS5B, PGAM5, PHB1, PHB2, PIK3C2B, PIK3R1,
PIN1, PITPNA, PITPNB, PKN2, PLA2G4A, PLA2G4B, PLEC, PLEK2, PLEKHA2, PLEKHA5, PLEKHA7, PLEKHF2, PLEKHG3, PLEKHH1, PLIN3, PLS1, PPM1A, PPP1CA, PPP1CB, PPP1R7, PPP1R9B, PPP2CA, PPP4R3A, PPP5C, PRAF2,
PRKAB1, PRKAG1, PRKAR2A, PRKCD, PRKCI, PRKDC, PSEN1, PTK2, PTP4A1, PTP4A3, PTPN1, RAB10, RAB11B, RAB13, RAB14, RAB17, RAB18, RAB19, RAB1A, RAB21, RAB22A, RAB23, RAB2A, RAB33B, RAB35,
RAB39A, RAB39B, RAB3GAP2, RAB43, RAB5A, RAB5B, RAB5C, RAB6A, RAB7A, RAB8A, RAB9A, RABAC1, RABEP1, RABL3, RABL6, RAC1, RACGAP1, RACK1, RALA, RALB, RAN, RANBP1, RANBP17, RANGAP1, RAP1A,
RAP1GDS1, RAP2B, RAPGEF4, RASL11A, RASSF5, RBX1, RHEB, RHOA, RHOT1, RHOT2, RIF1, RIMS1, RINT1, RMND1, RPH3AL, RPS6KA5, RRAS2, RSF1, RSU1, RTN3, RXRB, SACM1L, SAFB2, SAR1A, SCAMP1,
SCAMP2, SCAMP3, SCARB2, SCFD1, SCFD2, SCP2, SDF4, SEC22B, SEC23A, SEC31A, SEC61A1, SEC61B, SEL1L, SEPTIN10, SEPTIN11, SEPTIN14, SEPTIN2, SEPTIN7, SEPTIN8, SEPTIN9, SFT2D3, SGK3, SHB, SIGMAR1, SKP1,
SLC25A33, SLC30A9, SMAD2, SMAD4, SMC1A, SMC2, SMC3, SMC4, SNAP23, SNF8, SNPH, SNX1, SNX12, SNX13, SNX14, SNX2, SNX3, SNX4, SNX5, SPECC1L, SPTBN1, SQSTM1, STAG1, STAM, STAMBPL1,
STARD10, STARD5, STAT1, STAT3, STEAP3, STK3, STK4, STOML2, STX12, STX16, STX17, STX18, STX3, STX4, STX5, STXBP2, STXBP3, SWAP70, SYK, SYNE2, SYNJ2BP, TAGLN2, TAP1, TAP2, TBC1D4,
TEC, TFRC, TJP1, TJP2, TLN1, TLN2, TM9SF1, TMED10, TMEM160, TNFAIP8, TOM1, TP53BP2, TPX2, TRAPPC3, TRAPPC4, TRIM24, TRIM28, TRRAP, TSEN34, TXLNA, TXLNG, UBC, UCHL3, UHRF1, ULK3,
UNC93B1, URGCP, USE1, USH1C, USP8, USP9X, VAC14, VAMP3, VAMP7, VAMP8, VAPA, VAPB, VASP, VAV2, VCP, VIPAS39, VPS16, VPS18, VPS25, VPS26A, VPS28, VPS29, VPS33A, VPS33B, VPS35,
VPS36, VPS37B, VPS4A, VPS4B, VPS51, VTA1, VTI1A, WASF2, WASHC2A, WASL, WDR7, XPO4, XPO7, XPOT, ZFPL1, ZFYVE1, ZW10, ZWILCH, ZWINT

Gene list: RAB3GAP1
RAB3 GTPase activating protein subunit 1 (catalytic). This gene encodes the catalytic subunit of a Rab GTPase activating protein. The encoded protein forms a heterodimer with a non-catalytic subunit to specifically regulate the activity of members of the Rab3 subfamily of small G proteins. This protein mediates the hydrolysis of GTP bound Rab3 to the GDP bound form. Mutations in this gene are associated with Warburg micro syndrome. Alternate splicing results in multiple transcript variants.[provided by RefSeq, Feb 2010] (NCBI Entrez Gene Database, 22930)
Link: http://www.ncbi.nlm.nih.gov/gene/22930
